Organism: Homo sapiens
Source: DSigDB
Evidence: kinase inhibitor profiling, GSK panel

Targets (1):
- KIT (KIT proto-oncogene, receptor tyrosine kinase): 11.86% of control activity at 1uM

Compound: GW549390X
